Gene list: glomerular visceral epithelial cell development (GO:0072015)
Species: Danio rerio
Database: FishEnrichr library GO Biological Process 2018
Set type: genes annotated to a Gene Ontology biological process

Genes (24):
aldh1a2, anln, apol1, ccnc, coq8b, crb2b, dnm2b, foxc1a, glcci1a, inf2, iqgap2, kank2, kirrel1b, kirrel2, kmo, lmx1bb, LOC100332369, mpped2, myh9a, nostrin, prkceb, shroom3, slc43a1a, thsd7aa
